Organism: Mus musculus
Source: Mouse Genome Informatics, Mammalian Phenotype annotations of single-gene genotypes

Genes whose perturbation gives this phenotype (58):
- Abl1 (Abl proto-oncogene 1, non-receptor tyrosine kinase): Abl1<m1>/Abl1<m1> PMID:2065353
- Atm (ataxia telangiectasia mutated): Atm<tm1Fwa>/Atm<tm1Fwa> PMID:10716718
- Atp11c (ATPase, class VI, type 11C): Atp11c<m1Btlr>/Y PMID:21423172; Atp11c<ambr>/Y PMID:21423173
- Bcl2 (B cell leukemia/lymphoma 2): Bcl2<tm1Lbox>/Bcl2<tm1Lbox> PMID:16982684
- Birc3 (baculoviral IAP repeat-containing 3): Birc3<tm1Jda>/Birc3<tm1Jda> PMID:21048983
- Blnk (B cell linker): Blnk<tm1Dkit>/Blnk<tm1Dkit> PMID:12818163; Blnk<tm1Kplm>/Blnk<tm1Kplm> PMID:10700474
- Bmi1 (Bmi1 proto-oncogene, polycomb ring finger): Bmi1<tm1Brn>/Bmi1<tm1Brn> PMID:7926765
- Bst1 (bone marrow stromal cell antigen 1): Bst1<tm1Thir>/Bst1<tm1Thir> PMID:9780166
- Btk (Bruton agammaglobulinemia tyrosine kinase): Btk<tm1Gsv>/Y PMID:8890160
- Cbfa2t3 (CBFA2/RUNX1 translocation partner 3): Cbfa2t3<tm1.1Swh>/Cbfa2t3<tm1.1Swh> PMID:18710942
- Cd24a (CD24a antigen): Cd24a<tm1Pjln>/Cd24a<tm1Pjln> PMID:9028339
- Cd79a (CD79A antigen (immunoglobulin-associated alpha)): Cd79a<tm5.1Cgn>/Cd79a<tm5.1Cgn> PMID:17420268
- Cd79b (CD79B antigen): Cd79b<tm3Mnz>/Cd79b<tm3Mnz> PMID:15024049
- Cxcr2 (C-X-C motif chemokine receptor 2): Cxcr2<tm1a(EUCOMM)Wtsi>/Cxcr2<tm1a(EUCOMM)Wtsi>
- Cxcr4 (C-X-C motif chemokine receptor 4): Cxcr4<tm1.1Bala>/Cxcr4<+> PMID:22438253
- Cyld (CYLD lysine 63 deubiquitinase): Cyld<tm1.1Awai>/Cyld<tm1.1Awai> PMID:17923499
- Dlk1 (delta like non-canonical Notch ligand 1): Dlk1<tm1Srba>/Dlk1<tm1Srba> PMID:18513163
- Dsg3 (desmoglein 3): Dsg3<sqk>/Dsg3<sqk> PMID:25542773
- Duoxa2 (dual oxidase maturation factor 2): Duoxa2<tm1b(KOMP)Wtsi>/Duoxa2<tm1b(KOMP)Wtsi>
- Esr1 (estrogen receptor 1 (alpha)): Esr1<tm1Ksk>/Esr1<tm1Ksk> PMID:9647203; Esr1<tm1Ksk>/Esr1<tm1Ksk> PMID:10875230
- Ewsr1 (Ewing sarcoma breakpoint region 1): Ewsr1<tm1Sblee>/Ewsr1<tm1Sblee> PMID:17415412
- Fas (Fas cell surface death receptor): Fas<lpr>/Fas<lpr> PMID:17073941
- Gon4l (gon-4 like): Gon4l<justy>/Gon4l<justy> PMID:20530203
- Hax1 (HCLS1 associated X-1): Hax1<tm1Jni>/Hax1<tm1Jni> PMID:18288109; Hax1<tm1.1Gach>/Hax1<tm1.1Gach> PMID:20865787
- Igh (immunoglobulin heavy chain complex): Igh<tm5.1Cgn>/Igh<tm5.1Cgn> PMID:14758357; Igh<tm11.1Cgn>/Igh<tm11.1Cgn> PMID:16860756; Igh<tm1.1Hws>/Igh<tm1.1Hws> PMID:16272317; 6 more
- Igh-J (immunoglobulin heavy chain, joining region): Igh-J<tm1.1Lave>/Igh-J<+> PMID:20018688; Igh-J<tm1.1Lave>/Igh-J<tm1.1Lave> PMID:20018688
- Ighm (immunoglobulin heavy constant mu): Ighm<tm3Bgmn>/Ighm<tm3Bgmn> PMID:11717190; Ighm<tm4Bgmn>/Ighm<tm4Bgmn> PMID:11717190
- Igkc (immunoglobulin kappa constant): Igkc<tm1Jkbv>/Igkc<tm1Jkbv> PMID:9687526
- Igkrs (immunoglobulin kappa chain recombining segment): Igkrs<tm1Nemz>/Igkrs<tm1Nemz> PMID:18261939
- Ikzf1 (IKAROS family zinc finger 1): Ikzf1<tm1.1Smale>/Ikzf1<tm1.1Smale> PMID:24013668; Ikzf1<tm2.1Smale>/Ikzf1<tm2.1Smale> PMID:24013668
- Il2rg (interleukin 2 receptor, gamma chain): Il2rg<tm1Wjl>/Y PMID:7697543
- Il7r (interleukin 7 receptor): Il7r<tm1Iku>/Il7r<tm1Iku> PMID:8692964
- Jak3 (Janus kinase 3): Jak3<tm1Ljb>/Jak3<tm1Ljb> PMID:7481767; Jak3<m3Btlr>/Jak3<m3Btlr>
- Kat6a (K(lysine) acetyltransferase 6A): Kat6a<tm1.1Glac>/Kat6a<tm1.1Glac> PMID:19264921
- Lrrc8a (leucine rich repeat containing 8A VRAC subunit A): Lrrc8a<tm1.1Geha>/Lrrc8a<tm1.1Geha> PMID:24752297
- m1Nish: X/m1Nish PMID:23690476
- Mdm2 (MDM2 proto-oncogene): Mdm2<tm1Bay>/Mdm2<tm1Mep> PMID:12509446
- Msi2 (musashi RNA-binding protein 2): Msi2<Gt(E035H03)Wrst>/Msi2<Gt(E035H03)Wrst> PMID:21613258
- Mtss1 (MTSS I-BAR domain containing 1): Mtss1<Gt(CSC156)Byg>/Mtss1<Gt(CSC156)Byg> PMID:22081072
- Pax5 (paired box 5): Pax5<tm1Mbu>/Pax5<tm1Mbu> PMID:8790871
- Pepd (peptidase D): Pepd<tm1a(KOMP)Wtsi>/Pepd<tm1a(KOMP)Wtsi>
- Pik3r1 (phosphoinositide-3-kinase regulatory subunit 1): Pik3r1<tm1Dfr>/Pik3r1<tm1Dfr> PMID:16354682
- Pole3 (polymerase (DNA directed), epsilon 3 (p17 subunit)): Pole3<em3Tbo>/Pole3<em3Tbo> PMID:32553171; Pole3<em4Tbo>/Pole3<em4Tbo> PMID:32553171
- Polg (polymerase (DNA directed), gamma): Polg<tm1Prol>/Polg<tm1Prol> PMID:19734452
- Pou2af1 (POU domain, class 2, associating factor 1): Pou2af1<tm1Pjln>/Pou2af1<tm1Pjln> PMID:11238890
- Ptpn2 (protein tyrosine phosphatase, non-receptor type 2): Ptpn2<tm1Mtr>/Ptpn2<tm1Mtr> PMID:22590589; Ptpn2<tm2.1Ttig>/Ptpn2<tm2.1Ttig> PMID:22590589
- Ptpn6 (protein tyrosine phosphatase, non-receptor type 6): Ptpn6<m3Btlr>/Ptpn6<m3Btlr>; Ptpn6<m3Btlr>/Ptpn6<+>
- Rad50 (RAD50 double strand break repair protein): Rad50<tm2Jpt>/Rad50<tm2Jpt> PMID:12208847
- Rag2 (recombination activating gene 2): Rag2<tm1Mao>/Rag2<tm1Mao> PMID:12531919; Rag2<tm1Fwa>/Rag2<tm1Mao> PMID:12531919
- Rnf8 (ring finger protein 8): Rnf8<Gt(RRR260)Byg>/Rnf8<Gt(RRR260)Byg> PMID:20385750; Rnf8<Gt(AS0574)Wtsi>/Rnf8<Gt(AS0574)Wtsi> PMID:20385750
- Runx1 (runt related transcription factor 1): Runx1<tm2.1Gss>/Runx1<tm2.1Gss> PMID:23823022
- Serpini2 (serine (or cysteine) peptidase inhibitor, clade I, member 2): Serpini2<pq>/Serpini2<pq> PMID:16184191
- Spns2 (SPNS lysolipid transporter 2, sphingosine-1-phosphate): Spns2<tm1.2Nmoc>/Spns2<tm1.2Nmoc> PMID:22406534
- Tcf12 (transcription factor 12): Tcf12<tm2Zhu>/Tcf12<tm2Zhu> PMID:10958665
- Tnfsf11 (tumor necrosis factor (ligand) superfamily, member 11): Tnfsf11<tm1Pngr>/Tnfsf11<tm1Pngr> PMID:9950424
- Traf2 (TNF receptor-associated factor 2): Traf2<tm1Mak>/Traf2<tm1Mak> PMID:9390694
- Traf6 (TNF receptor-associated factor 6): Traf6<tm1Jino>/Traf6<tm1Jino> PMID:10421844
- Twsg1 (twisted gastrulation BMP signaling modulator 1): Twsg1<tm1Nosa>/Twsg1<tm1Nosa> PMID:12665593

Further genes annotated to more specific terms (37):
- Adgrg3 (adhesion G protein-coupled receptor G3)
- Akap13 (A kinase anchor protein 13)
- Arid3a (AT-rich interaction domain 3A)
- Arpc1b (actin related protein 2/3 complex, subunit 1B)
- Bach2 (BTB and CNC homology, basic leucine zipper transcription factor 2)
- Bcl3 (B cell leukemia/lymphoma 3)
- Bmal1 (basic helix-loop-helix ARNT like 1)
- Card11 (caspase recruitment domain family, member 11)
- Cd22 (CD22 antigen)
- Cog6 (component of oligomeric golgi complex 6)
- Cttnbp2 (cortactin binding protein 2)
- Dclre1c (DNA cross-link repair 1C)
- Erg (ETS transcription factor)
- Fnip1 (folliculin interacting protein 1)
- Gmds (GDP-mannose 4, 6-dehydratase)
- Kdelr1 (KDEL (Lys-Asp-Glu-Leu) endoplasmic reticulum protein retention receptor 1)
- Lta (lymphotoxin A)
- Lyn (Lyn proto-oncogene, Src family tyrosine kinase)
- Map3k14 (mitogen-activated protein kinase kinase kinase 14)
- Mtor (mechanistic target of rapamycin kinase)
- Nfkb2 (nuclear factor of kappa light polypeptide gene enhancer in B cells 2, p49/p100)
- Nfkbia (nuclear factor of kappa light polypeptide gene enhancer in B cells inhibitor, alpha)
- Npy1r (neuropeptide Y receptor Y1)
- Paxx (non-homologous end joining factor)
- Pdia6 (protein disulfide isomerase associated 6)
- Plcg2 (phospholipase C, gamma 2)
- Rag1 (recombination activating 1)
- Sh2d1a (SH2 domain containing 1A)
- Sh3bp2 (SH3-domain binding protein 2)
- Son (Son DNA binding protein)
- Sppl2a (signal peptide peptidase like 2A)
- St6gal1 (beta galactoside alpha 2,6 sialyltransferase 1)
- Syk (spleen tyrosine kinase)
- Tnfrsf13c (tumor necrosis factor receptor superfamily, member 13c)
- Tnfsf13b (tumor necrosis factor (ligand) superfamily, member 13b)
- Xrcc6 (X-ray repair cross complementing 6)
- Zbtb1 (zinc finger and BTB domain containing 1)

Phenotype: decreased immature B cell number
reduced number of the cells of the B lymphocyte lineage that have undergone VDJ rearrangement of the heavy chain and V-J rearrangement of the light chain; these cells express IgM on the cell surface but have not yet been selected for self-reactivity
Identifier: MP:0008215
Synonyms: decreased number of immature B cells; decreased number of immature B lymphocytes; decreased number of immature B-cells; decreased number of immature B-lymphocytes; reduced immature B cell number
Parent terms: is a decreased B cell number; is a abnormal immature B cell number
Child terms with annotated genes: decreased transitional stage B cell number (48); absent immature B cells (5)
